positive regulation of membrane protein ectodomain proteolysis
Mus musculus, Gene Ontology annotations

Any process that activates or increases the frequency, rate or extent of membrane protein ectodomain peptidolysis.

Identifier: GO:0051044
Synonyms: up regulation of membrane protein ectodomain proteolysis; up-regulation of membrane protein ectodomain proteolysis; upregulation of membrane protein ectodomain proteolysis
Parent terms: is a positive regulation of protein catabolic process; is a positive regulation of proteolysis; is a regulation of membrane protein ectodomain proteolysis
Regulates: positively regulates membrane protein ectodomain proteolysis
Aspect: biological process
Evidence codes: IBA biological aspect of ancestor; IDA direct assay; IEA electronic annotation; ISO sequence orthology

Genes annotated directly (5):
- Adam9 (ADAM metallopeptidase domain 9): involved in, IDA PMID:9857183
- Tnfrsf1b (tumor necrosis factor receptor superfamily, member 1b): involved in, IBA; IEA; ISO
- Adam8 (a disintegrin and metallopeptidase domain 8): involved in, IDA PMID:14761956; IBA; ISO
- Nrdc (nardilysin convertase): involved in, IDA PMID:19935654; ISO
- Rgma (repulsive guidance molecule family member A): acts upstream of or within, IDA (positively regulates membrane protein ectodomain proteolysis) PMID:26651291

Genes annotated directly: involved in, IEA; ISO (7):
- Adra2a (adrenergic receptor, alpha 2a)
- Apoe (apolipoprotein E)
- Il1b (interleukin 1 beta)
- Pacsin3 (protein kinase C and casein kinase substrate in neurons 3)
- Snx33 (sorting nexin 33)
- Snx9 (sorting nexin 9)
- Tnf (tumor necrosis factor)

Genes annotated directly: involved in, ISO (4):
- App (amyloid beta precursor protein)
- Gpld1 (glycosylphosphatidylinositol specific phospholipase D1)
- Ifng (interferon gamma)
- Sh3d19 (SH3 domain protein D19)
